Gene set: Partial lissencephaly
Species: Homo sapiens
Database: Enrichr library Rare Diseases AutoRIF Gene Lists
Set type: genes associated with a disease
Resource: https://amp.pharm.mssm.edu/geneshot/

Genes (29):
LMNA, CRK, POLE, LRP6, TUBA1A, DCX, FLNA, LRP5, LAMA2, APLP2, PAFAH1B1, ARX, APLP1, TLR4, APP, NKX2-2, POMGNT1, SOD1, PTER, TSC2, ACTG1, SLC25A19, EMX2, TSC1, MARK2,
MCC, ACTB, TUBB1, YWHAE
